Organism: Rattus norvegicus
Source: Gene Ontology annotations
Aspect: molecular function
Evidence codes: IBA biological aspect of ancestor; ISO sequence orthology; ISS sequence or structural similarity

Genes annotated directly (3):
- Pkm (pyruvate kinase M1/2): enables, ISO
- Pkn1 (protein kinase N1): enables, ISS; ISO
- Chek1 (checkpoint kinase 1): enables, ISS; IBA; ISO

Shown not to apply (1):
- Pkm : enables, ISO

GO term: histone H3T11 kinase activity
Catalysis of the reaction: histone H3-threonine (position 11) + ATP = histone H3-phosphothreonine (position 11) + ADP. This reaction is the addition of a phosphate group to the threonine residue at position 11 of histone H3.
Identifier: GO:0035402
Synonyms: histone H3-T11 kinase activity; histone kinase activity (H3-T11 specific); histone threonine kinase activity (H3-T11 specific); histone-threonine kinase activity (H3-T11 specific)
Parent terms: is a protein serine/threonine kinase activity; is a histone H3 kinase activity
